PD005058
Homo sapiens, Probes & Drugs

Targets (4):
- DHFR (dihydrofolate reductase): biochemical pActivity 7.98
- HEXA (hexosaminidase subunit alpha): biochemical pActivity 4.54
- HEXB (hexosaminidase subunit beta): biochemical pActivity 4.54
- TMP1: inhibitor
